# regulation of MAP kinase activity

Organism: Homo sapiens
Source: Harmonizome dataset GO Biological Process Annotations 2023
Set type: biological process
Association: gene-biological process associations from curated gene annotations
Measurement: association by literature curation

Any process that modulates the frequency, rate or extent of MAP kinase activity. (Gene Ontology, GO_0043405)

Genes (115):
- ADAM8 (ADAM metallopeptidase domain 8)
- ADAM9 (ADAM metallopeptidase domain 9)
- ADIPOQ (adiponectin, C1Q and collagen domain containing)
- ADRA2A (adrenoceptor alpha 2A)
- AGT (angiotensinogen)
- APOE (apolipoprotein E)
- BMP2 (bone morphogenetic protein 2)
- BMP4 (bone morphogenetic protein 4)
- BMP7 (bone morphogenetic protein 7)
- CAV3 (caveolin 3)
- CBLC (Cbl proto-oncogene C)
- CD24 (CD24 molecule)
- CD300A (CD300a molecule)
- CD40 (CD40 molecule)
- CDK12 (cyclin dependent kinase 12)
- CDK5RAP3 (CDK5 regulatory subunit associated protein 3)
- CRIPTO (cripto, EGF-CFC family member)
- DAB2IP (DAB2 interacting protein)
- DEFB114 (defensin beta 114)
- DIRAS1 (DIRAS family GTPase 1)
- DIRAS2 (DIRAS family GTPase 2)
- DRD4 (dopamine receptor D4)
- DUSP1 (dual specificity phosphatase 1)
- DUSP19 (dual specificity phosphatase 19)
- DUSP7 (dual specificity phosphatase 7)
- EDN1 (endothelin 1)
- EDN3 (endothelin 3)
- EGF (epidermal growth factor)
- EGFR (epidermal growth factor receptor)
- ELANE (elastase, neutrophil expressed)
- EPGN (epithelial mitogen)
- ERBB2 (erb-b2 receptor tyrosine kinase 2)
- ERP29 (endoplasmic reticulum protein 29)
- EZH2 (enhancer of zeste 2 polycomb repressive complex 2 subunit)
- FGF1 (fibroblast growth factor 1)
- FGF16 (fibroblast growth factor 16)
- FGF18 (fibroblast growth factor 18)
- FGF2 (fibroblast growth factor 2)
- FGFR1 (fibroblast growth factor receptor 1)
- FLT1 (fms related receptor tyrosine kinase 1)
- FLT3 (fms related receptor tyrosine kinase 3)
- GBA1 (glucosylceramidase beta 1)
- GH1 (growth hormone 1)
- GHR (growth hormone receptor)
- GSTP1 (glutathione S-transferase pi 1)
- HGS (hepatocyte growth factor-regulated tyrosine kinase substrate)
- HRAS (HRas proto-oncogene, GTPase)
- HTR2B (5-hydroxytryptamine receptor 2B)
- HYAL2 (hyaluronidase 2)
- IL1B (interleukin 1 beta)
- IL34 (interleukin 34)
- INPP5K (inositol polyphosphate-5-phosphatase K)
- INSR (insulin receptor)
- IRAK1 (interleukin 1 receptor associated kinase 1)
- IRAK3 (interleukin 1 receptor associated kinase 3)
- KIT (KIT proto-oncogene, receptor tyrosine kinase)
- KSR1 (kinase suppressor of ras 1)
- LAX1 (lymphocyte transmembrane adaptor 1)
- LIME1 (Lck interacting transmembrane adaptor 1)
- LRRK2 (leucine rich repeat kinase 2)
- LYN (LYN proto-oncogene, Src family tyrosine kinase)
- MAP2K5 (mitogen-activated protein kinase kinase 5)
- MEF2C (myocyte enhancer factor 2C)
- MST1R (macrophage stimulating 1 receptor)
- NEK10 (NIMA related kinase 10)
- NF1 (neurofibromin 1)
- NOD2 (nucleotide binding oligomerization domain containing 2)
- NTF3 (neurotrophin 3)
- NTRK3 (neurotrophic receptor tyrosine kinase 3)
- PAQR3 (progestin and adipoQ receptor family member 3)
- PDCD10 (programmed cell death 10)
- PDGFA (platelet derived growth factor subunit A)
- PDGFB (platelet derived growth factor subunit B)
- PDGFC (platelet derived growth factor C)
- PDGFD (platelet derived growth factor D)
- PDGFRB (platelet derived growth factor receptor beta)
- PIK3CB (phosphatidylinositol-4,5-bisphosphate 3-kinase catalytic subunit beta)
- PIK3CG (phosphatidylinositol-4,5-bisphosphate 3-kinase catalytic subunit gamma)
- PIK3R5 (phosphoinositide-3-kinase regulatory subunit 5)
- PIK3R6 (phosphoinositide-3-kinase regulatory subunit 6)
- PLA2G1B (phospholipase A2 group IB)
- PPARG (peroxisome proliferator activated receptor gamma)
- PPEF2 (protein phosphatase with EF-hand domain 2)
- PRKCD (protein kinase C delta)
- PTPN1 (protein tyrosine phosphatase non-receptor type 1)
- PTPRJ (protein tyrosine phosphatase receptor type J)
- RASGRP1 (RAS guanyl releasing protein 1)
- RGS14 (regulator of G protein signaling 14)
- RGS2 (regulator of G protein signaling 2)
- ROBO1 (roundabout guidance receptor 1)
- S100A12 (S100 calcium binding protein A12)
- SH2B3 (SH2B adaptor protein 3)
- SMPD1 (sphingomyelin phosphodiesterase 1)
- SNF8 (SNF8 subunit of ESCRT-II)
- SORL1 (sortilin related receptor 1)
- SOS1 (SOS Ras/Rac guanine nucleotide exchange factor 1)
- SPRY1 (sprouty RTK signaling antagonist 1)
- SPRY2 (sprouty RTK signaling antagonist 2)
- SPRY3 (sprouty RTK signaling antagonist 3)
- SPRY4 (sprouty RTK signaling antagonist 4)
- STK38 (serine/threonine kinase 38)
- TENM1 (teneurin transmembrane protein 1)
- TGFA (transforming growth factor alpha)
- TGFB1 (transforming growth factor beta 1)
- THBS1 (thrombospondin 1)
- TLR4 (toll like receptor 4)
- TNF (tumor necrosis factor)
- TNFSF11 (TNF superfamily member 11)
- TPD52L1 (TPD52 like 1)
- TRIB1 (tribbles pseudokinase 1)
- TRIB2 (tribbles pseudokinase 2)
- TRIB3 (tribbles pseudokinase 3)
- TSG101 (tumor susceptibility 101)
- UCHL1 (ubiquitin C-terminal hydrolase L1)
- VEGFA (vascular endothelial growth factor A)

Link: http://amigo.geneontology.org/amigo/term/GO_0043405
